ameloblast
Danio rerio, Alliance of Genome Resources curated wild-type expression

A cylindrical epithelial cell in the innermost layer of the enamel organ. Their functions include contribution to the development of the dentinoenamel junction by the deposition of a layer of the matrix, thus producing the foundation for the prisms (the structural units of the dental enamel), and production of the matrix for the enamel prisms and interprismatic substance. (From Jablonski's Dictionary of Dentistry, 1992).

Identifier: ZFA:0009028
Synonyms: ameloblasts
Parent terms: is a anatomical entity; is a cell
Aspect: zebrafish anatomy

Genes expressed here (3):
- eve1 (even-skipped-like1): (Larval:Protruding-mouth, RNA in situ) PMID:30867839
- scpp5 (secretory calcium-binding phosphoprotein 5): (Adult, RNA in situ) PMID:34690799
- gja1b (gap junction protein alpha 1b): (Larval:Protruding-mouth, RNA in situ) PMID:30867839
